PMC4026482-pone.0097702.s010.xlsx-LPS 1 8FC 0hour-Symbol IRF6
Homo sapiens, Enrichr library Rummagene transcription factors

Study: PMC4026482
Set type: gene sets mined from supplementary tables of open-access papers
Resource: https://rummagene.com/

Genes (23):
- CRTAP (cartilage associated protein)
- FCRL6 (Fc receptor like 6)
- FEZ1 (fasciculation and elongation protein zeta 1)
- IDO1 (indoleamine 2,3-dioxygenase 1)
- IDO2 (indoleamine 2,3-dioxygenase 2)
- KISS1R (KISS1 receptor)
- MARCO (macrophage receptor with collagenous structure)
- PDIA4 (protein disulfide isomerase family A member 4)
- PHF20L1 (PHD finger protein 20 like 1)
- RASSF1 (Ras association domain family member 1)
- RUBCN (rubicon autophagy regulator)
- SERPING1 (serpin family G member 1)
- SPOPL (speckle type BTB/POZ protein like)
- STARD8 (StAR related lipid transfer domain containing 8)
- TMEM64 (transmembrane protein 64)
- TNNI2 (troponin I2, fast skeletal type)
- TPM1 (tropomyosin 1)
- ZNF384 (zinc finger protein 384)
- ZNG1A (Zn regulated GTPase metalloprotein activator 1A)
- ZNG1B (Zn regulated GTPase metalloprotein activator 1B)
- ZNG1C (Zn regulated GTPase metalloprotein activator 1C)
- ZNG1E (Zn regulated GTPase metalloprotein activator 1E)
- ZNG1F (Zn regulated GTPase metalloprotein activator 1F)
